Organism: Homo sapiens
Source: KEA3, KinomeScan library
Content: kinases bound by a drug in KINOMEscan assays

Kinases bound (5):
JAK2, GAK, DAPK3, STK16, FLT3

Set: Fedratinib
